Set: Essential thrombocythemia
Species: Homo sapiens
Database: Enrichr library Rare Diseases AutoRIF Gene Lists
Set type: genes associated with a disease
Resource: https://amp.pharm.mssm.edu/geneshot/

Genes (119):
- ELN (elastin)
- HPRT1 (hypoxanthine phosphoribosyltransferase 1)
- RARS1 (arginyl-tRNA synthetase 1)
- BOLL (boule RNA binding protein)
- DNMT3A (DNA methyltransferase 3 alpha)
- CEBPA (CCAAT enhancer binding protein alpha)
- MPO (myeloperoxidase)
- SCT (secretin)
- SOCS1 (suppressor of cytokine signaling 1)
- APC (APC regulator of Wnt signaling pathway)
- TG (thyroglobulin)
- MPL (MPL proto-oncogene, thrombopoietin receptor)
- IDS (iduronate 2-sulfatase)
- PML (PML nuclear body scaffold)
- ETV6 (ETS variant transcription factor 6)
- CA2 (carbonic anhydrase 2)
- CSF3R (colony stimulating factor 3 receptor)
- FIP1L1 (factor interacting with PAPOLA and CPSF1)
- HMGA2 (high mobility group AT-hook 2)
- FLT3 (fms related receptor tyrosine kinase 3)
- IKZF1 (IKAROS family zinc finger 1)
- PDGFRA (platelet derived growth factor receptor alpha)
- CD34 (CD34 molecule)
- NFE2 (nuclear factor, erythroid 2)
- CD59 (CD59 molecule (CD59 blood group))
- ABL1 (ABL proto-oncogene 1, non-receptor tyrosine kinase)
- FGFR1 (fibroblast growth factor receptor 1)
- MTOR (mechanistic target of rapamycin kinase)
- CD177 (CD177 molecule)
- MVD (mevalonate diphosphate decarboxylase)
- JAK2 (Janus kinase 2)
- PTH (parathyroid hormone)
- EPO (erythropoietin)
- JAK1 (Janus kinase 1)
- VWF (von Willebrand factor)
- HP (haptoglobin)
- BMF (Bcl2 modifying factor)
- TNF (tumor necrosis factor)
- THPO (thrombopoietin)
- JAK3 (Janus kinase 3)
- CD40 (CD40 molecule)
- IL6 (interleukin 6)
- TGFB1 (transforming growth factor beta 1)
- PLAUR (plasminogen activator, urokinase receptor)
- GPI (glucose-6-phosphate isomerase)
- PTPN11 (protein tyrosine phosphatase non-receptor type 11)
- MTHFR (methylenetetrahydrofolate reductase)
- TYK2 (tyrosine kinase 2)
- CBL (Cbl proto-oncogene)
- TET2 (tet methylcytosine dioxygenase 2)
- PGF (placental growth factor)
- MARCO (macrophage receptor with collagenous structure)
- TFPI (tissue factor pathway inhibitor)
- ASXL1 (ASXL transcriptional regulator 1)
- EZH2 (enhancer of zeste 2 polycomb repressive complex 2 subunit)
- CD63 (CD63 molecule)
- ITCH (itchy E3 ubiquitin protein ligase)
- CAD (carbamoyl-phosphate synthetase 2, aspartate transcarbamylase, and dihydroorotase)
- CALR (calreticulin)
- CD68 (CD68 molecule)
- CD4 (CD4 molecule)
- PGP (phosphoglycolate phosphatase)
- SRSF2 (serine and arginine rich splicing factor 2)
- TERT (telomerase reverse transcriptase)
- POLI (DNA polymerase iota)
- CEL (carboxyl ester lipase)
- CRP (C-reactive protein)
- TAT (tyrosine aminotransferase)
- TP53 (tumor protein p53)
- CD14 (CD14 molecule)
- RHO (rhodopsin)
- SRC (SRC proto-oncogene, non-receptor tyrosine kinase)
- POLE (DNA polymerase epsilon, catalytic subunit)
- BAD (BCL2 associated agonist of cell death)
- TF (transferrin)
- REN (renin)
- MAG (myelin associated glycoprotein)
- GATA1 (GATA binding protein 1)
- PIM1 (Pim-1 proto-oncogene, serine/threonine kinase)
- ACE (angiotensin I converting enzyme)
- IDH2 (isocitrate dehydrogenase (NADP(+)) 2)
- IDH1 (isocitrate dehydrogenase (NADP(+)) 1)
- KIT (KIT proto-oncogene, receptor tyrosine kinase)
- U2AF1 (U2 small nuclear RNA auxiliary factor 1)
- PDGFRB (platelet derived growth factor receptor beta)
- G6PD (glucose-6-phosphate dehydrogenase)
- RUNX1 (RUNX family transcription factor 1)
- SUZ12 (SUZ12 polycomb repressive complex 2 subunit)
- FAS (Fas cell surface death receptor)
- EPOR (erythropoietin receptor)
- MYB (MYB proto-oncogene, transcription factor)
- STAT1 (signal transducer and activator of transcription 1)
- STAT3 (signal transducer and activator of transcription 3)
- SH2B3 (SH2B adaptor protein 3)
- SOCS2 (suppressor of cytokine signaling 2)
- F3 (coagulation factor III, tissue factor)
- WT1 (WT1 transcription factor)
- SF3B1 (splicing factor 3b subunit 1)
- MAL (mal, T cell differentiation protein (MAL blood group))
- PF4 (platelet factor 4)
- RB1 (RB transcriptional corepressor 1)
- TTPA (alpha tocopherol transfer protein)
- BCR (BCR activator of RhoGEF and GTPase)
- CD36 (CD36 molecule (CD36 blood group))
- TLE5 (TLE family member 5, transcriptional modulator)
- GALE (UDP-galactose-4-epimerase)
- TPO (thyroid peroxidase)
- BID (BH3 interacting domain death agonist)
- GAN (gigaxonin)
- BCL2L1 (BCL2 like 1)
- FGF2 (fibroblast growth factor 2)
- PTS (6-pyruvoyltetrahydropterin synthase)
- MYC (MYC proto-oncogene, bHLH transcription factor)
- BAX (BCL2 associated X, apoptosis regulator)
- NF1 (neurofibromin 1)
- CD33 (CD33 molecule)
- ARHGEF1 (Rho guanine nucleotide exchange factor 1)
- CALB2 (calbindin 2)
- SOCS3 (suppressor of cytokine signaling 3)
